Rpd3S complex
Schizosaccharomyces pombe, Gene Ontology annotations

A eukaryotically conserved histone deacetylase complex which deacetylates histones across gene coding regions. Composed of a catalytic histone deacetylase subunit, a chromodomain protein, a SIN3 family co-repressor, and a WD repeat protein (Clr6p, Alp13p, Pst2p, and Prw1p respectively in Schizosaccharomyces; Rpd3p, Sin3p, Ume1p, Rco1p and Eaf3 in Saccharomyces; homologs thereof in other species).

Identifier: GO:0032221
Synonyms: Clr6 histone deacetylase complex II; Clr6 histone deacetylase complex II'; Clr6-CII complex; Clr6S complex; Rpd3C(S); Rpd3S
Parent terms: is a Sin3-type complex
Aspect: cellular component
Evidence codes: IBA biological aspect of ancestor; IDA direct assay; IEA electronic annotation; IPI physical interaction

Genes annotated directly (6):
- clr6 (class 1 histone deacetylase Clr6): part of, IDA PMID:12773392; IDA PMID:17450151; IDA PMID:19040720; IDA PMID:37076472; 3 more
- prw1 (histone chaperone, Clr6 and Rpd3L complex subunit Prw1): part of, IDA PMID:12773392; IDA PMID:17450151; IDA PMID:19040720; IDA PMID:37076472; 2 more
- alp13 (Clr6 histone deacetylase complex, chromodomain subunit Alp13/Eaf3): part of, IDA PMID:12773392; IDA PMID:17450151; IDA PMID:19040720; IDA PMID:37076472; 3 more
- pst2 (Clr6 histone deacetylase complex subunit Pst2): part of, IDA PMID:12773392; IDA PMID:17450151; IDA PMID:19040720; IDA PMID:37076472; 2 more
- cph2 (Clr6 histone deacetylase-associated PHD protein-2 Cph2): part of, IDA PMID:17450151; IDA PMID:19040720; IDA PMID:37076472; IPI PMID:37076472; 2 more
- cph1 (Clr6 histone deacetylase-associated PHD protein-1 Cph1): part of, IDA PMID:17450151; IDA PMID:19040720; IDA PMID:37076472; IPI PMID:37076472; 2 more
